Organism: Caenorhabditis elegans
Source: WormEnrichr library Coexpression Predicted GO Biological Process 2018
Set type: genes predicted for the term from their co-expression with genes already linked to it

Genes (200):
aat-3, acy-1, aex-3, afd-1, ain-2, alg-1, apa-2, atg-2, atgp-1, B0198.3, bug-1, C17H11.6, C24A8.6, cam-1, camt-1, cbp-1, ccb-1, cdh-3, cdh-4, ced-11, ceh-20, ceh-6, cfi-1, cfz-2, cgef-1,
chd-3, che-12, che-3, ckr-2, cls-3, cnt-2, coh-1, cpna-5, crb-1, cst-1, cst-2, daf-19, daf-3, daf-8, ddr-1, dep-1, dgk-1, dgn-1, dlg-1, dop-5, dpy-22, dpy-23, dpy-27, dsh-1, dyn-1,
dys-1, ebax-1, efn-4, egl-10, egl-19, egl-2, egl-30, egl-44, egl-8, elks-1, epg-7, epi-1, F10E7.9, fmi-1, frm-1, frm-3, gap-1, gap-2, gbb-1, gcy-22, gei-4, gpa-7, gpcp-1, grdn-1, grk-2,
hda-4, hlb-1, hst-3.2, jac-1, jmjc-1, jmjd-3.1, jnk-1, jph-1, kal-1, klc-2, kpc-1, ksr-1, lad-2, ldb-1, let-526, lgc-50, lin-10, lin-14, lin-17, lin-2, lin-59, lrch-1, lrk-1, lrp-2, mab-20,
madd-2, magi-1, mapk-15, mec-8, mgl-2, mig-10, mig-15, mrp-1, myrf-2, nca-2, nhr-25, nsy-1, ogt-1, olrn-1, pac-1, pha-4, pkn-1, plc-1, plx-1, plx-2, pmk-2, pmk-3, pqn-80, pros-1, pry-1,
ptl-1, ptp-3, ptrn-1, qui-1, rbc-1, rbf-1, rpm-1, sad-1, sax-3, sdc-3, sdn-1, sec-15, sek-1, ser-3, set-16, shn-1, slo-1, sma-1, sma-9, snx-27, sor-1, spc-1, stn-1, sup-12, sup-37,
syd-1, syd-2, syg-1, syg-2, tbc-11, ten-1, tln-1, tmc-1, toca-1, tol-1, tpa-1, trk-1, tub-2, uggt-1, uig-1, unc-10, unc-103, unc-104, unc-112, unc-13, unc-16, unc-18, unc-2, unc-31, unc-33,
unc-36, unc-41, unc-44, unc-5, unc-51, unc-53, unc-6, unc-64, unc-68, unc-7, unc-70, unc-73, unc-79, unc-80, unc-82, unc-83, unc-9, vab-10, vab-3, vav-1, Y67D8C.9, zag-1, zfh-2, zfp-1, zoo-1

Set: regulation of peptide secretion (GO:0002791)
